Gene set: MP:0000523 cortical renal glomerulopathies
Species: Mus musculus
Database: Enrichr library MGI Mammalian Phenotype 2017
Set type: genes associated with a phenotype

Genes (16):
Actn4, C4a, Cdkn1c, Chd2, Clu, Crim1, Esr1, Fas, Fras1, Gne, Magi2, Nphs2, Prdx6, Ptgs2, Rrm2b, Scgb1a1
